# growth hormone receptor signaling pathway

Organism: Homo sapiens
Source: Gene Ontology annotations
Aspect: biological process
Evidence codes: IBA biological aspect of ancestor; IDA direct assay; IEA electronic annotation; IMP mutant phenotype; NAS non-traceable author statement

The series of molecular signals generated as a consequence of growth hormone receptor binding to its physiological ligand.

Genes annotated directly (9):
- SOCS2 (suppressor of cytokine signaling 2): involved in, IDA PMID:12552091
- JAK2 (Janus kinase 2): involved in, IDA PMID:10925297
- GHR (growth hormone receptor): involved in, IDA PMID:1549776; NAS PMID:1549776; IDA PMID:15690087; IDA PMID:2825030; 4 more
- STAT3 (signal transducer and activator of transcription 3): involved in, IDA PMID:10925297
- PIK3R1 (phosphoinositide-3-kinase regulatory subunit 1): involved in, IDA PMID:7782332
- PXN (paxillin): involved in, IDA PMID:10925297
- PTK2 (protein tyrosine kinase 2): involved in, IDA PMID:10925297
- GH1 (growth hormone 1): involved in, NAS PMID:1549776; IDA PMID:8063815; IBA
- IGF1 (insulin like growth factor 1): involved in, IMP (has input IGF1) PMID:19057511

Genes annotated directly: involved in, IBA (6):
A1BG, CSF2RA, CSH1, CSH2, CSHL1, GH2

Complexes and other annotated entities (1):
- Growth hormone receptor-ligand complex: involved in, NAS PMID:1549776

Further genes annotated to more specific terms (8):
- JAK1 (Janus kinase 1)
- JAK3 (Janus kinase 3)
- LYN (LYN proto-oncogene, Src family tyrosine kinase)
- PTPN1 (protein tyrosine phosphatase non-receptor type 1)
- STAT5A (signal transducer and activator of transcription 5A)
- STAT5B (signal transducer and activator of transcription 5B)
- STAT6 (signal transducer and activator of transcription 6)
- TYK2 (tyrosine kinase 2)

Identifier: GO:0060396
Synonyms: growth hormone receptor signalling pathway
Parent terms: is a cell surface receptor protein tyrosine kinase signaling pathway; part of cellular response to growth hormone stimulus
Child terms with annotated genes: growth hormone receptor signaling pathway via JAK-STAT (11)
